basophil chemotaxis
Rattus norvegicus, Gene Ontology annotations

The movement of a basophil in response to an external stimulus.

Identifier: GO:0002575
Parent terms: is a granulocyte chemotaxis
Aspect: biological process
Evidence codes: ISO sequence orthology

Genes annotated directly (1):
- Vegfa (vascular endothelial growth factor A): involved in, ISO
